keratosis pilaris atrophicans
Xenopus tropicalis, Alliance of Genome Resources disease annotations

An ichthyosis that is characterized by perifollicular keratosis and inflammation that progresses to atrophy and scarring of the facial skin.

Identifier: DOID:0080751
Synonyms: KPA
Parent terms: is a autosomal recessive disease; is a ichthyosis
Child terms with annotated genes: keratosis follicularis spinulosa decalvans (2)
Evidence codes: IEA electronic annotation

Associated genes (1):
- lrp1 (LDL receptor related protein 1): implicated via orthology, IEA based on LRP1 (Hsa)

Further genes annotated to more specific terms (2):
gnpnat1, mbtps2
